iModulon: AllR/AraC/FucR iModulon
Species: Escherichia coli K-12 MG1655
Database: iModulonDB, dataset precise278
Regulator: AllR or AraC or FucR
Function: Allantoin, glyoxylate, L-arabinose, and L-fucose catabolism
Category: Carbon Source Utilization
Overlap with the known regulon: precision 100%, recall 60%
Method: independent component analysis of an RNA expression compendium
Expression variance explained: 0.00%

Member genes:
- araD (b0061): L-ribulose-5-phosphate 4-epimerase AraD [Carbohydrate transport and metabolism]
- araA (b0062): L-arabinose isomerase [Carbohydrate transport and metabolism]
- araB (b0063): ribulokinase [Nucleotide transport and metabolism]
- allA (b0505): ureidoglycolate lyase [Nucleotide transport and metabolism]
- gcl (b0507): glyoxylate carboligase [Function unknown]
- hyi (b0508): hydroxypyruvate isomerase [Carbohydrate transport and metabolism]
- glxR (b0509): tartronate semialdehyde reductase 2 [Lipid transport and metabolism]
- ybbW (b0511): putative allantoin transporter [Nucleotide transport and metabolism]
- allB (b0512): allantoinase [Nucleotide transport and metabolism]
- araG (b1900): arabinose ABC transporter ATP binding subunit [Inorganic ion transport and metabolism]
- araF (b1901): arabinose ABC transporter periplasmic binding protein [Carbohydrate transport and metabolism]
- fucO (b2799): L-1,2-propanediol oxidoreductase [Energy production and conversion]
- fucA (b2800): L-fuculose-phosphate aldolase [Carbohydrate transport and metabolism]
- fucP (b2801): L-fucose:H(+) symporter [Inorganic ion transport and metabolism]
- fucI (b2802): L-fucose isomerase [Carbohydrate transport and metabolism]
- fucK (b2803): L-fuculokinase [Nucleotide transport and metabolism]
- araE (b2841): arabinose:H(+) symporter [Amino acid transport and metabolism]
- araH (b4460): arabinose ABC transporter membrane subunit [Carbohydrate transport and metabolism]
